Organism: Homo sapiens
Source: Rat Genome Database disease ontology annotations
Evidence codes: IAGP association of genotype and phenotype

Genes annotated directly (1):
- UNG (uracil DNA glycosylase): IAGP from ClinVar; IAGP from OMIM; IAGP from ClinVar PMID:12958596; 2 more

Disease: immunodeficiency with hyper IgM type 5
A hyper IgM syndrome that is characterized by normal or increased serum IgM concentrations associated with low or absent serum IgG, IgA, and IgE concentrations, indicating a defect in the class-switch recombination (CSR) process that has material basis in homozygous or compound heterozygous mutation in the UNG gene on chromosome 12q23-q24.1.
Identifier: DOID:0060759
Synonyms: HIGM5; HIGM5 syndrome; hyper IgM immunodeficiency syndrome type 5; hyper-IgM syndrome 5; hyper-IgM syndrome due to UNG deficiency; hyper-IgM syndrome due to uracil N-glycosylase
Parent terms: is a autosomal recessive disease; is a hyper IgM syndrome; is a Hypergammaglobulinemia
